microRNA set: Nhlrc2
Species: Mus musculus
Database: miEAA, miRTarBase mature

microRNAs (4):
- mmu-miR-875-5p
- mmu-miR-105
- mmu-miR-692
- mmu-miR-1936
